CDK7 (Homo sapiens): relations recorded in curated interaction databases

CDK7 interacts with A2M (IntAct/BioGRID) [PMID 23602568]; ABCA5 (BioGRID) [PMID 36042349]; ACACB (IntAct/BioGRID) [PMID 32707033]; ACAD11 (IntAct/BioGRID) [PMID 29568061]; ACAD9 (BioGRID) [PMID 35831314]; ACTA1 (BioGRID) [PMID 36042349]; ACTC1 (BioGRID) [PMID 30890647]; ACTG1 (BioGRID) [PMID 36042349]; AGPS (BioGRID) [PMID 36042349]; ALDH18A1 (IntAct/BioGRID) [PMID 32707033, 36042349]; ALYREF (BioGRID) [PMID 36042349]; ANKRD11 (BioGRID) [PMID 36042349]; ANXA2 (BioGRID/HPRD) [PMID 8521818, 8692841]; ANXA5 (BioGRID) [PMID 36042349]; APP (BioGRID) [PMID 21832049]; AR (DIP/BioGRID/HPRD) [PMID 10734072, 21157430]; ARHGEF15 (BioGRID) [PMID 36042349]; ARID2 (BioGRID) [PMID 36042349]; ARRB2 (IntAct/BioGRID) [PMID 17620599]; ASF1B (BioGRID) [PMID 35831314]; ATF2 (BIND) [PMID 15546613]; ATP2B4 (IntAct/BioGRID) [PMID 23602568]; ATP5F1A (BioGRID) [PMID 36042349]; ATP5F1B (BioGRID) [PMID 36042349]; ATP5F1C (BioGRID) [PMID 36042349].
CDK7 interacts with ATP5MF (BioGRID) [PMID 36042349]; BCAR1 (BioGRID) [PMID 33001583]; BCL11B (BioGRID) [PMID 33961781]; BCLAF1 (IntAct/BioGRID) [PMID 32707033, 36042349]; BIVM-ERCC5 (BioGRID) [PMID 36736316]; BMPR2 (BioGRID) [PMID 36042349]; BOLA2 (BioGRID) [PMID 36042349]; BOLA2B (BioGRID) [PMID 36042349]; BRCA1 (BioGRID/HPRD) [PMID 15282296]; BRD3 (BioGRID) [PMID 30554943]; BRD4 (BioGRID) [PMID 32416067]; BSG (BioGRID) [PMID 36042349]; C1QBP (BioGRID) [PMID 36042349]; C2CD6 (BioGRID) [PMID 36042349]; C9orf163 (BioGRID) [PMID 33961781]; CAB39 (BioGRID) [PMID 36736316]; CABLES1 (BioGRID) [PMID 36736316]; CABLES2 (BioGRID) [PMID 36736316]; CALCOCO2 (IntAct/BioGRID) [PMID 26186194, 28514442, 33961781]; CANX (BioGRID) [PMID 36042349]; CAPNS1 (BioGRID) [PMID 36042349]; CAPZA2 (BioGRID) [PMID 35831314]; CARM1 (IntAct/BioGRID) [PMID 32707033, 33961781]; CBR1 (BioGRID) [PMID 36042349]; CCAR2 (BioGRID) [PMID 17643375].
CDK7 interacts with CCNA2 (IntAct/BioGRID) [PMID 11113184, 16327805, 26186194, 28514442, 33961781]; CCNB1 (IntAct/BioGRID) [PMID 11113184, 26186194, 28514442, 33961781]; CCNB2 (BioGRID) [PMID 26344197]; CCND2 (BioGRID) [PMID 17873913]; CCNE1 (IntAct/BioGRID) [PMID 26186194, 28514442, 33961781]; CCNH (IntAct/BioGRID/HPRD) [PMID 8078587, 8521393, 8521818, 8692841, 8692842, 9056480 and 27 more]; CCNL1 (IntAct/BioGRID) [PMID 29568061]; CCNL2 (IntAct/BioGRID) [PMID 29568061]; CCNO (BioGRID) [PMID 33961781]; CCT2 (BioGRID) [PMID 17643375]; CDC16 (IntAct) [PMID 29568061]; CDC27 (IntAct) [PMID 29568061]; CDC37 (IntAct/BioGRID) [PMID 8666233, 26186194, 29568061, 33961781, 36042349]; CDC45 (BioGRID) [PMID 36042349]; CDC6 (BIND) [PMID 16109380]; CDC7 (BioGRID) [PMID 35271311]; CDK1 (IntAct/DIP/BioGRID/HPRD) [PMID 7944411, 11113184, 16327805, 20360007]; CDK11B (IntAct/DIP/BioGRID) [PMID 16327805, 29568061]; CDK19 (IntAct/DIP) [PMID 16327805]; CDK2 (BIND/IntAct/DIP/BioGRID/HPRD) [PMID 7629134, 8521818, 8647086, 8692842, 10393546, 11113184 and 7 more]; CDK20 (IntAct/BioGRID) [PMID 26186194, 28514442, 33961781]; CDK4 (IntAct/DIP) [PMID 16327805]; CDK5 (DIP/BioGRID) [PMID 16327805, 36042349]; CDK6 (BIND/BioGRID) [PMID 7629134]; CDK9 (BioGRID) [PMID 9184228, 11145967, 23064645, 35271311].
CDK7 interacts with CDKN1B (IntAct/BioGRID) [PMID 25483085, 28514442, 33961781]; CDKN1C (BioGRID) [PMID 20106982]; CDY1 (BioGRID) [PMID 36042349]; CDY1B (BioGRID) [PMID 36042349]; CETN2 (BioGRID) [PMID 35271311]; CHD5 (IntAct) [PMID 29568061]; CKMT1A (BioGRID) [PMID 36042349]; CKMT1B (BioGRID) [PMID 36042349]; CLNS1A (BioGRID) [PMID 36042349]; CNBP (IntAct/BioGRID) [PMID 29568061]; CNTRL (BioGRID) [PMID 36042349]; COIL (IntAct/BioGRID) [PMID 29568061]; COPB1 (BioGRID) [PMID 36042349]; COX15 (BioGRID) [PMID 36042349]; CREBBP (BioGRID) [PMID 35831314]; CSNK2A1 (BIND) [PMID 15893730]; CSNK2B (BIND) [PMID 15893730]; CTDP1 (BIND/BioGRID) [PMID 15893730, 19914168]; CTR9 (IntAct/BioGRID) [PMID 29568061]; CUX1 (BioGRID) [PMID 11584018]; CYB5R3 (BioGRID) [PMID 36042349]; CYC1 (BioGRID) [PMID 36042349]; DBN1 (IntAct/BioGRID) [PMID 32707033, 36042349]; DDX10 (IntAct/BioGRID) [PMID 29568061]; DDX17 (BioGRID) [PMID 36042349].
CDK7 interacts with DDX39A (BioGRID) [PMID 32393512]; DDX3X (BioGRID) [PMID 36042349]; DDX52 (IntAct/BioGRID) [PMID 29568061]; DDX56 (IntAct/BioGRID) [PMID 29568061]; DHX15 (BioGRID) [PMID 36042349]; DHX30 (BioGRID) [PMID 36042349]; DHX38 (BioGRID) [PMID 26186194]; DLST (BioGRID) [PMID 36042349]; DNAJB1 (BioGRID) [PMID 35271311]; DPM1 (BioGRID) [PMID 36042349]; DR1 (BIND) [PMID 15893730]; DRAP1 (BIND) [PMID 15893730]; DYNC1I2 (BioGRID) [PMID 36042349]; DZIP1L (BioGRID) [PMID 36042349]; E2F1 (BIND/IntAct/BioGRID/HPRD) [PMID 10428966, 15706352, 20106982, 23397142]; E2F2 (BIND) [PMID 15706352]; E2F3 (BIND) [PMID 15706352]; E2F4 (BIND) [PMID 11799067, 15525513, 15706352, 15782160]; ECH1 (IntAct/BioGRID) [PMID 29568061]; ECHDC1 (BioGRID) [PMID 36042349]; ECHS1 (BioGRID) [PMID 36042349]; ECI1 (BioGRID) [PMID 36042349]; EEF1A1 (BioGRID) [PMID 36042349]; EEF1A2 (BioGRID) [PMID 26186194, 33961781]; EEF1B2 (BioGRID) [PMID 36042349].
CDK7 interacts with EEF1D (BioGRID) [PMID 36042349]; EEF1E1 (BioGRID) [PMID 36042349]; EEF1G (BioGRID) [PMID 36042349]; EEF2 (BioGRID) [PMID 36042349]; EHMT1 (IntAct/BioGRID) [PMID 29568061]; EIF4B (BioGRID) [PMID 36042349]; EIF6 (BioGRID) [PMID 36042349]; ELAVL1 (BioGRID) [PMID 36042349]; ELL (IntAct/BioGRID) [PMID 29568061]; ELOA (IntAct/BioGRID) [PMID 29568061]; EMC2 (BioGRID) [PMID 36042349]; EP300 (BioGRID) [PMID 35831314]; ERC1 (IntAct/BioGRID) [PMID 32707033]; ERCC1 (BioGRID) [PMID 35271311]; ERCC2 (IntAct/BioGRID/HPRD) [PMID 8692841, 8692842, 11445587, 15220921, 22939629, 23602568 and 10 more]; ERCC3 (BIND/IntAct/BioGRID/HPRD) [PMID 8521393, 8692841, 8692842, 9130708, 10082552, 15220921 and 14 more]; ERCC4 (BioGRID) [PMID 35271311]; ERCC5 (IntAct/BioGRID) [PMID 17643375, 23602568, 29568061, 32707033, 33961781, 35271311 and 1 more]; ERGIC1 (BioGRID) [PMID 36042349]; ERH (BioGRID) [PMID 36042349]; ESR1 (IntAct/BioGRID/HPRD) [PMID 10949034, 15461668, 31527615]; ETFA (BioGRID) [PMID 36042349]; EVL (BioGRID) [PMID 33961781]; EXOC6B (BioGRID) [PMID 36042349]; EXOSC4 (BioGRID) [PMID 36042349].
CDK7 interacts with EXOSC6 (BioGRID) [PMID 36042349]; FKBP5 (IntAct/BioGRID) [PMID 26186194, 28514442, 33961781, 36042349]; FNDC11 (BioGRID) [PMID 36042349]; FOXM1 (BIND) [PMID 15654331]; FTSJ3 (IntAct/BioGRID) [PMID 29568061]; GANAB (BioGRID) [PMID 36042349]; GAPDH (BioGRID) [PMID 36042349]; GAPDHS (BioGRID) [PMID 36042349]; GEMIN5 (BioGRID) [PMID 35831314]; GFM2 (BioGRID) [PMID 36042349]; GNL2 (IntAct/BioGRID) [PMID 29568061]; GOSR1 (BioGRID) [PMID 36042349]; GRAMD4 (BioGRID) [PMID 36042349]; GTF2A1 (IntAct) [PMID 33707221]; GTF2A2 (IntAct) [PMID 33707221]; GTF2B (IntAct) [PMID 33707221]; GTF2E1 (IntAct/BioGRID) [PMID 15282296, 23064645, 25492609, 29568061, 33707221]; GTF2E2 (IntAct/BioGRID) [PMID 23064645, 29568061, 33707221]; GTF2F1 (BIND/IntAct) [PMID 15893730, 33707221]; GTF2F2 (IntAct) [PMID 33707221]; GTF2H1 (IntAct/BioGRID/HPRD) [PMID 7533895, 8521393, 8692841, 8692842, 9130708, 9852112 and 9 more]; GTF2H2 (IntAct/BioGRID/HPRD) [PMID 8692842, 9130708, 10924514, 11062469, 15220921, 17643375 and 9 more]; GTF2H2C (IntAct/BioGRID) [PMID 28514442, 32707033, 35271311, 36736316]; GTF2H2C_2 (IntAct/BioGRID) [PMID 28514442, 32707033, 35271311, 36736316]; GTF2H3 (IntAct/BioGRID/HPRD) [PMID 8692842, 15220921, 17643375, 21157430, 23602568, 26340423 and 6 more].
CDK7 interacts with GTF2H4 (IntAct/BioGRID/HPRD) [PMID 8692842, 15220921, 17643375, 23602568, 26340423, 29568061 and 5 more]; GTF2H5 (IntAct/BioGRID) [PMID 15220921, 23602568, 26340423, 26496610, 29568061, 32707033 and 3 more]; GTF3C1 (IntAct/BioGRID) [PMID 29568061]; GTF3C2 (IntAct) [PMID 29568061]; GTF3C3 (IntAct/BioGRID) [PMID 29568061]; GTF3C5 (IntAct/BioGRID) [PMID 29568061]; GTPBP4 (IntAct/BioGRID) [PMID 29568061]; H1-0 (BioGRID) [PMID 36042349]; H1-1 (IntAct/BioGRID) [PMID 8692842, 30021884]; H1-10 (BioGRID) [PMID 36042349]; H1-2 (BioGRID) [PMID 36042349]; H1-3 (BioGRID) [PMID 36042349]; H1-4 (BioGRID) [PMID 36042349]; H2AZ1 (IntAct/BioGRID) [PMID 32707033]; H2BC13 (BioGRID) [PMID 36042349]; H4C1 (BioGRID) [PMID 36042349]; H4C11 (BioGRID) [PMID 36042349]; H4C12 (BioGRID) [PMID 36042349]; H4C13 (BioGRID) [PMID 36042349]; H4C14 (BioGRID) [PMID 36042349]; H4C15 (BioGRID) [PMID 36042349]; H4C16 (BioGRID) [PMID 36042349]; H4C2 (BioGRID) [PMID 36042349]; H4C3 (BioGRID) [PMID 36042349]; H4C4 (BioGRID) [PMID 36042349].
CDK7 interacts with H4C5 (BioGRID) [PMID 36042349]; H4C6 (BioGRID) [PMID 36042349]; H4C8 (BioGRID) [PMID 36042349]; H4C9 (BioGRID) [PMID 36042349]; HABP4 (BioGRID) [PMID 36042349]; HADHA (BioGRID) [PMID 36042349]; HDAC2 (BioGRID) [PMID 12527756, 35831314]; HDGFL2 (IntAct/BioGRID) [PMID 29568061]; HEY1 (BioGRID) [PMID 33961781]; HIBADH (BioGRID) [PMID 36042349]; HLA-A (IntAct) [PMID 34591642]; HLA-DQA1 (IntAct/BioGRID) [PMID 21988832]; HNRNPA1 (BioGRID) [PMID 36042349]; HNRNPC (BioGRID) [PMID 36042349]; HNRNPF (BioGRID) [PMID 26344197]; HNRNPH1 (BioGRID) [PMID 36042349]; HNRNPK (BioGRID) [PMID 36042349]; HNRNPU (BioGRID) [PMID 10490622, 17643375]; HOXB1 (BioGRID) [PMID 33961781]; HSD17B12 (BioGRID) [PMID 36042349]; HSD17B4 (IntAct/BioGRID) [PMID 21988832, 36042349]; HSP90AA1 (IntAct/BioGRID) [PMID 22939624, 26186194, 28514442, 33961781, 36042349]; HSP90AA4P (IntAct) [PMID 28514442]; HSP90AA5P (IntAct/BioGRID) [PMID 26186194, 28514442, 33961781]; HSP90AB1 (IntAct/BioGRID) [PMID 17643375, 22939624, 26186194, 28514442, 33961781, 36042349].
CDK7 interacts with HSP90AB2P (BioGRID) [PMID 36042349]; HSP90AB3P (IntAct/BioGRID) [PMID 26186194, 28514442, 33961781]; HSP90AB4P (IntAct/BioGRID) [PMID 26186194, 28514442, 33961781]; HSPA1A (IntAct/BioGRID) [PMID 29568061, 36042349]; HSPA1B (BioGRID) [PMID 36042349]; HSPA5 (BioGRID) [PMID 36042349]; HSPA6 (BioGRID) [PMID 36042349]; HSPA7 (BioGRID) [PMID 36042349]; HSPA8 (BioGRID) [PMID 36042349]; HSPA9 (BioGRID) [PMID 36042349]; HSPD1 (BioGRID) [PMID 36042349]; IFITM2 (HPRD) [PMID 15220921]; IFT81 (BioGRID) [PMID 36042349]; IGKV4-1 (BioGRID) [PMID 36042349]; IMMT (IntAct/BioGRID) [PMID 32707033]; INTS3 (BioGRID) [PMID 36042349]; IPO5 (BioGRID) [PMID 36042349]; JUN (BIND) [PMID 15546613]; KCTD17 (BioGRID) [PMID 36042349]; KCTD5 (BioGRID) [PMID 36042349]; KDM5A (BIND) [PMID 15949438]; KHSRP (BioGRID) [PMID 36042349]; KIF11 (BioGRID) [PMID 36042349]; LAMP1 (BioGRID) [PMID 36042349]; LAS1L (IntAct/BioGRID) [PMID 29568061].
CDK7 interacts with LASP1 (HPRD) [PMID 12571245]; LETM1 (BioGRID) [PMID 36042349]; LIMA1 (IntAct/BioGRID) [PMID 32707033, 36042349]; LMAN1 (BioGRID) [PMID 36042349]; LMNB1 (BioGRID) [PMID 36042349]; LSM14A (IntAct/BioGRID) [PMID 32707033]; LYAR (IntAct/BioGRID) [PMID 29568061]; LYPLAL1 (BioGRID) [PMID 36042349]; MAGT1 (BioGRID) [PMID 36042349]; MAP1B (BioGRID) [PMID 36042349]; MARCKS (BioGRID) [PMID 36042349]; MASP1 (IntAct) [PMID 23602568]; MAZ (IntAct/BioGRID) [PMID 29568061]; MBP (BioGRID) [PMID 15328539]; MCM3 (BioGRID) [PMID 36042349]; MCM5 (BIND) [PMID 16109380]; MCM7 (BioGRID/HPRD) [PMID 11056214]; MCPH1 (BioGRID) [PMID 36042349]; MED1 (BioGRID) [PMID 35831314]; MED10 (IntAct) [PMID 33707221]; MED11 (IntAct) [PMID 33707221]; MED14 (IntAct) [PMID 33707221]; MED15 (IntAct) [PMID 33707221]; MED16 (IntAct) [PMID 33707221]; MED17 (IntAct/BioGRID) [PMID 29568061, 33707221].
CDK7 interacts with MED18 (IntAct) [PMID 33707221]; MED19 (IntAct) [PMID 33707221]; MED20 (IntAct) [PMID 33707221]; MED21 (IntAct/BioGRID) [PMID 9315662, 33707221]; MED22 (IntAct) [PMID 33707221]; MED23 (BIND/IntAct) [PMID 15893730, 33707221]; MED24 (IntAct) [PMID 33707221]; MED25 (IntAct) [PMID 33707221]; MED27 (IntAct) [PMID 33707221]; MED28 (IntAct) [PMID 33707221]; MED29 (IntAct) [PMID 33707221]; MED30 (IntAct) [PMID 33707221]; MED31 (IntAct/BioGRID) [PMID 29568061, 33707221]; MED4 (IntAct) [PMID 33707221]; MED6 (IntAct) [PMID 33707221]; MED7 (IntAct) [PMID 33707221]; MED8 (IntAct) [PMID 33707221]; MED9 (IntAct) [PMID 33707221]; MGA (IntAct/BioGRID) [PMID 29568061]; MISP (BioGRID) [PMID 36042349]; MKI67 (IntAct/BioGRID) [PMID 29568061, 32707033]; MLEC (BioGRID) [PMID 36042349]; MNAT1 (IntAct/BioGRID/HPRD) [PMID 8521393, 8521818, 8692842, 9130708, 9334327, 9840937 and 22 more]; MORC1 (BioGRID) [PMID 36042349]; MPLKIP (BioGRID) [PMID 26186194].
CDK7 interacts with MRPL15 (BioGRID) [PMID 36042349]; MRPS12 (IntAct/BioGRID) [PMID 29568061]; MRPS2 (BioGRID) [PMID 36042349]; MSANTD1 (BioGRID) [PMID 36042349]; MTA1 (BioGRID) [PMID 12527756, 35831314]; MTA3 (IntAct/BioGRID) [PMID 29568061]; MTDH (BioGRID) [PMID 36042349]; MTX1 (BioGRID) [PMID 36042349]; MYC (BIND) [PMID 15944709]; MYH10 (BioGRID) [PMID 36042349]; MYH9 (BioGRID) [PMID 36042349]; MYL12A (BioGRID) [PMID 36042349]; MYL6 (BioGRID) [PMID 36042349]; MYO1C (BioGRID) [PMID 36042349]; NAPA (BioGRID) [PMID 36042349]; NAT10 (IntAct/BioGRID) [PMID 29568061]; NCL (BioGRID) [PMID 36042349]; NDUFS3 (BioGRID) [PMID 36042349]; NEK6 (HPRD) [PMID 12023960]; NIPSNAP1 (BioGRID) [PMID 36042349]; NONO (BioGRID) [PMID 36042349]; NPM1 (BioGRID) [PMID 36042349]; NSUN5P2 (BioGRID) [PMID 33961781]; NUP205 (IntAct/BioGRID) [PMID 29568061]; OPTN (BioGRID) [PMID 33545068].
CDK7 interacts with ORC1 (BIND) [PMID 16109380]; ORC2 (BIND) [PMID 16109380]; ORC4 (BIND) [PMID 16109380]; PABPC3 (BioGRID) [PMID 36042349]; PC (BioGRID) [PMID 36042349]; PCBP1 (BioGRID) [PMID 36042349]; PCGF6 (IntAct/BioGRID/HPRD) [PMID 12167161, 29568061]; PCNA (BioGRID) [PMID 36042349]; PDIA4 (BioGRID) [PMID 36042349]; PDXDC1 (BioGRID) [PMID 36042349]; PES1 (IntAct/BioGRID) [PMID 29568061]; PGAM5 (BioGRID) [PMID 36042349]; PGRMC2 (BioGRID) [PMID 36042349]; PHB1 (BioGRID) [PMID 36042349]; PHB2 (BioGRID) [PMID 36042349]; PHGDH (BioGRID) [PMID 36042349]; PHKA1 (BioGRID) [PMID 26186194, 28514442, 33961781]; PI15 (BioGRID) [PMID 33961781]; PI4KB (IntAct/BioGRID) [PMID 26186194, 28514442, 33961781]; PLEKHG7 (BioGRID) [PMID 33961781]; PML (BioGRID) [PMID 34795231]; PNISR (IntAct/BioGRID) [PMID 29568061]; POLR1A (IntAct/BioGRID) [PMID 29568061]; POLR1B (IntAct/BioGRID) [PMID 29568061]; POLR2A (BIND/IntAct/DIP/BioGRID) [PMID 8692842, 9311822, 11278802, 15009212, 15282296, 15328539 and 9 more].
CDK7 interacts with POLR2B (IntAct/BioGRID) [PMID 9334327, 33707221]; POLR2C (IntAct) [PMID 33707221]; POLR2D (BIND/IntAct) [PMID 15893730, 33707221]; POLR2E (IntAct) [PMID 33707221]; POLR2F (IntAct) [PMID 33707221]; POLR2G (IntAct) [PMID 33707221]; POLR2H (IntAct) [PMID 33707221]; POLR2I (IntAct) [PMID 33707221]; POLR2J (IntAct) [PMID 33707221]; POLR2K (IntAct) [PMID 33707221]; POLR2L (IntAct) [PMID 33707221]; PPCS (BioGRID) [PMID 36042349]; PPIA (BioGRID) [PMID 36042349]; PPM1G (IntAct) [PMID 29568061]; PPM1M (BioGRID) [PMID 33961781]; PPP1R9B (IntAct/BioGRID) [PMID 32707033]; PPP2R5B (BioGRID) [PMID 36042349]; PRDX1 (BioGRID) [PMID 36042349]; PRDX4 (BioGRID) [PMID 36042349]; PRDX6 (BioGRID) [PMID 36042349]; PRIM1 (IntAct/BioGRID) [PMID 29568061]; PRKCI (BioGRID) [PMID 21315177]; PRKN (BioGRID) [PMID 35256949]; PRMT5 (BioGRID) [PMID 36042349]; PRPF19 (BioGRID) [PMID 36042349].
CDK7 interacts with PRPF31 (BioGRID) [PMID 36042349]; PRPS1L1 (BioGRID) [PMID 36042349]; PRPSAP2 (BioGRID) [PMID 36042349]; PSMA4 (BioGRID) [PMID 36042349]; PSMA5 (BioGRID) [PMID 36042349]; PSMD4 (BioGRID) [PMID 36042349]; PSMG1 (BioGRID) [PMID 36042349]; PTBP1 (BioGRID) [PMID 36042349]; PTPN14 (BioGRID) [PMID 36042349]; PTPRM (BioGRID) [PMID 36042349]; PUF60 (BioGRID) [PMID 36042349]; PUS7 (IntAct) [PMID 29568061]; PWP1 (IntAct/BioGRID) [PMID 29568061]; PWWP3A (BioGRID) [PMID 36042349]; PYCR3 (BioGRID) [PMID 36042349]; PYGB (BioGRID) [PMID 36042349]; QPCTL (BioGRID) [PMID 36042349]; R3HDML (BioGRID) [PMID 33961781]; RAB25 (BioGRID) [PMID 36042349]; RAD23B (BioGRID) [PMID 35271311]; RANBP1 (BioGRID) [PMID 36042349]; RARA (BIND/BioGRID/HPRD) [PMID 15249124, 36042349]; RB1 (BIND) [PMID 15949438]; RBL2 (BIND) [PMID 15525513, 15949438]; RBM10 (BioGRID) [PMID 36042349].
CDK7 interacts with RBM28 (IntAct/BioGRID) [PMID 29568061]; RBPJ (BioGRID) [PMID 35831314]; RDH11 (BioGRID) [PMID 36042349]; RHOBTB1 (BIND) [PMID 15949438]; RIF1 (IntAct/BioGRID) [PMID 29568061]; RIOK1 (BioGRID) [PMID 36042349]; RPA1 (BioGRID) [PMID 24332808]; RPA2 (IntAct/BioGRID) [PMID 24332808, 26344197, 29568061]; RPA3 (BioGRID) [PMID 24332808]; RPAP1 (BioGRID) [PMID 36042349]; RPL10 (BioGRID) [PMID 36042349]; RPL10A (BioGRID) [PMID 36042349]; RPL11 (BioGRID) [PMID 36042349]; RPL12 (BioGRID) [PMID 36042349]; RPL13 (BioGRID) [PMID 36042349]; RPL13A (BioGRID) [PMID 36042349]; RPL15 (BioGRID) [PMID 36042349]; RPL17 (BioGRID) [PMID 36042349]; RPL18 (BioGRID) [PMID 36042349]; RPL19 (BioGRID) [PMID 36042349]; RPL21 (BioGRID) [PMID 36042349]; RPL22 (BioGRID) [PMID 36042349]; RPL22L1 (BioGRID) [PMID 36042349]; RPL23 (BioGRID) [PMID 36042349]; RPL23A (BioGRID) [PMID 36042349].
CDK7 interacts with RPL27 (BioGRID) [PMID 36042349]; RPL28 (BioGRID) [PMID 36042349]; RPL29 (BioGRID) [PMID 36042349]; RPL35 (BioGRID) [PMID 36042349]; RPL35A (BioGRID) [PMID 36042349]; RPL38 (BioGRID) [PMID 36042349]; RPL39 (IntAct/BioGRID) [PMID 29568061]; RPL4 (BioGRID) [PMID 36042349]; RPL5 (BioGRID) [PMID 36042349]; RPL6 (BioGRID) [PMID 36042349]; RPL7 (BioGRID) [PMID 36042349]; RPL7A (BioGRID) [PMID 36042349]; RPL8 (BioGRID) [PMID 36042349]; RPLP0 (BioGRID) [PMID 36042349]; RPLP2 (BioGRID) [PMID 36042349]; RPN2 (BioGRID) [PMID 36042349]; RPS11 (BioGRID) [PMID 36042349]; RPS13 (BioGRID) [PMID 36042349]; RPS14 (BioGRID) [PMID 36042349]; RPS15A (BioGRID) [PMID 36042349]; RPS16 (BioGRID) [PMID 36042349]; RPS18 (BioGRID) [PMID 36042349]; RPS2 (BioGRID) [PMID 36042349]; RPS20 (BioGRID) [PMID 36042349]; RPS27A (BioGRID) [PMID 36042349].
CDK7 interacts with RPS3 (BioGRID) [PMID 36042349]; RPS3A (BioGRID) [PMID 36042349]; RPS4Y1 (BioGRID) [PMID 36042349]; RPS5 (BioGRID) [PMID 36042349]; RPS6 (BioGRID) [PMID 36042349]; RPS8 (BioGRID) [PMID 36042349]; RPS9 (BioGRID) [PMID 36042349]; RPSA (BioGRID) [PMID 36042349]; RRP1B (IntAct/BioGRID) [PMID 29568061]; RTCB (BioGRID) [PMID 36042349]; RUVBL2 (BioGRID) [PMID 17643375, 36042349]; SARNP (BioGRID) [PMID 36042349]; SCAMP3 (BioGRID) [PMID 36042349]; SCARB2 (BioGRID) [PMID 36042349]; SCN1A (BioGRID) [PMID 36042349]; SDCBP (BioGRID) [PMID 36042349]; SDHB (BioGRID) [PMID 36042349]; SEC16A (IntAct/BioGRID) [PMID 29568061]; SEC61A1 (BioGRID) [PMID 36042349]; SERBP1 (BioGRID) [PMID 36042349]; SETX (BioGRID) [PMID 24244371]; SFPQ (BioGRID) [PMID 36042349]; SFXN1 (BioGRID) [PMID 36042349]; SFXN3 (BioGRID) [PMID 36042349]; SLC16A1 (BioGRID) [PMID 36042349].
CDK7 interacts with SLC1A5 (BioGRID) [PMID 36042349]; SLC25A1 (BioGRID) [PMID 36042349]; SLC25A10 (BioGRID) [PMID 36042349]; SLC25A11 (BioGRID) [PMID 36042349]; SLC25A15 (BioGRID) [PMID 36042349]; SLC25A21 (BioGRID) [PMID 36042349]; SLC25A22 (BioGRID) [PMID 36042349]; SLC25A3 (BioGRID) [PMID 36042349]; SLC25A30 (BioGRID) [PMID 36042349]; SLC25A4 (BioGRID) [PMID 36042349]; SLC25A5 (BioGRID) [PMID 36042349]; SLC25A6 (BioGRID) [PMID 36042349]; SLC31A1 (BioGRID) [PMID 36042349]; SLC3A2 (BioGRID) [PMID 36042349]; SLFN12 (BioGRID) [PMID 36042349]; SMAD1 (BioGRID) [PMID 19914168]; SMARCAD1 (BioGRID) [PMID 36042349]; SNAP29 (BioGRID) [PMID 36042349]; SNRPA (BioGRID) [PMID 36042349]; SNRPA1 (BioGRID) [PMID 36042349]; SNRPB2 (BioGRID) [PMID 36042349]; SNRPD3 (BioGRID) [PMID 36042349]; SORBS3 (BioGRID) [PMID 36042349]; SPEN (BioGRID) [PMID 36042349]; SPINDOC (BioGRID) [PMID 36042349].
CDK7 interacts with SPTBN1 (IntAct/BioGRID) [PMID 32707033]; SPTLC3 (BioGRID) [PMID 36042349]; SRP68 (BioGRID) [PMID 36042349]; SRPK1 (IntAct/BioGRID) [PMID 23602568, 32707033]; SRPK2 (IntAct/BioGRID) [PMID 23602568, 32707033]; SRPK3 (IntAct/BioGRID) [PMID 32707033]; SSH3 (BioGRID) [PMID 35831314]; SSRP1 (BioGRID) [PMID 35271311]; STAT5A (BIND) [PMID 15735688]; STK38 (BioGRID) [PMID 36042349]; STX2 (BioGRID) [PMID 36042349]; STX7 (BioGRID) [PMID 36042349]; SUB1 (BIND/BioGRID) [PMID 15893730, 36042349]; SUCLG1 (BioGRID) [PMID 36042349]; SUGP2 (IntAct/BioGRID) [PMID 29568061]; SULT1C4 (BioGRID) [PMID 33961781]; SUMF2 (BioGRID) [PMID 36042349]; SUN2 (BioGRID) [PMID 36042349]; SUPT16H (BioGRID) [PMID 35831314]; SUPT5H (IntAct/DIP/BioGRID) [PMID 10958691, 16327805]; SURF6 (IntAct/BioGRID) [PMID 29568061]; TAB1 (BioGRID) [PMID 36042349]; TAF1 (BIND/IntAct/BioGRID) [PMID 15899964, 29568061]; TAF2 (IntAct/BioGRID) [PMID 29568061]; TAF4 (IntAct/BioGRID) [PMID 29568061].
CDK7 interacts with TAF5 (IntAct/BioGRID) [PMID 29568061]; TAF6 (IntAct/BioGRID) [PMID 29568061]; TAF7 (BioGRID) [PMID 18391197]; TBC1D32 (IntAct/BioGRID) [PMID 26186194, 28514442, 33961781]; TBP (BIND/IntAct) [PMID 15893730, 33707221]; TCEA1 (BioGRID) [PMID 9305922, 26186194]; TEX10 (IntAct) [PMID 29568061]; THRA (BIND/BioGRID/HPRD) [PMID 15249124]; THRAP3 (IntAct/BioGRID) [PMID 32707033]; TLK2 (IntAct) [PMID 33323470]; TMED7 (BioGRID) [PMID 36042349]; TMEM177 (BioGRID) [PMID 36042349]; TMEM33 (BioGRID) [PMID 36042349]; TMEM94 (BioGRID) [PMID 36736316]; TMPO (BioGRID) [PMID 36042349]; TMX1 (BioGRID) [PMID 36042349]; TOMM70 (BioGRID) [PMID 36042349]; TOP2A (IntAct/BioGRID) [PMID 32707033]; TP53 (IntAct/BioGRID/HPRD) [PMID 9315650, 9372954, 9840937, 32707033]; TPD52L2 (BioGRID) [PMID 36042349]; TPM1 (BioGRID) [PMID 36042349]; TPM3 (BioGRID) [PMID 36042349]; TPM4 (BioGRID) [PMID 36042349]; TPR (IntAct/BioGRID) [PMID 29568061]; TRAK2 (BioGRID) [PMID 36042349].
CDK7 interacts with TRAP1 (BioGRID) [PMID 36042349]; TRIM21 (BioGRID) [PMID 36042349]; TRIM51 (BioGRID) [PMID 36042349]; TRIM67 (BioGRID) [PMID 36215168]; TRMU (BioGRID) [PMID 33961781]; TUBA1C (BioGRID) [PMID 36042349]; TUBB (BioGRID) [PMID 36042349]; TUBB4B (BioGRID) [PMID 36042349]; UBA52 (BioGRID) [PMID 36042349]; UBB (BioGRID) [PMID 36042349]; UBC (BioGRID) [PMID 28190767, 36042349]; UBE2D1 (BioGRID) [PMID 21157430]; UVSSA (BioGRID) [PMID 22902626]; VDAC1 (BioGRID) [PMID 36042349]; VDR (BIND/HPRD) [PMID 15249124]; VTI1B (BioGRID) [PMID 36042349]; WAPL (IntAct) [PMID 29568061]; WDR70 (IntAct) [PMID 29568061]; WDR77 (BioGRID) [PMID 36042349]; WWOX (BioGRID) [PMID 36042349]; XPA (BioGRID) [PMID 35271311]; XPC (BioGRID) [PMID 35271311]; XRCC5 (BioGRID) [PMID 36042349]; XRCC6 (BioGRID) [PMID 36042349]; YIF1B (BioGRID) [PMID 36042349].
CDK7 interacts with YTHDF3 (IntAct/BioGRID) [PMID 29568061]; YWHAB (BioGRID) [PMID 36042349]; YWHAE (BioGRID) [PMID 36042349]; YWHAG (BioGRID) [PMID 36042349]; YWHAH (BioGRID) [PMID 36042349]; YWHAQ (BioGRID) [PMID 36042349]; YWHAZ (BioGRID) [PMID 36042349]; ZBED1 (IntAct/BioGRID) [PMID 28514442, 33961781]; ZFP30 (IntAct/BioGRID) [PMID 29568061]; ZNF281 (IntAct/BioGRID) [PMID 29568061]; ZNF488 (BioGRID) [PMID 36042349]; ZNF512 (IntAct) [PMID 29568061]; ZNF687 (IntAct) [PMID 29568061]; ZRANB1 (BioGRID) [PMID 33853758].
CDK7 is affected by tetra-mu3-sulfido-tetrairon (IntAct) [PMID 14681455, 15220921, 22572993, 27193682, 33211877].
CDK7 is in a complex with CCNH (IntAct/CORUM) [PMID 7533895, 8521818, 8692841, 8692842, 9118947, 9852112 and 7 more]; CCNT1 (CORUM) [PMID 15546612]; CDK8 (CORUM) [PMID 15546612]; CDK9 (CORUM) [PMID 15546612]; CREBBP (CORUM) [PMID 15546612]; EP300 (CORUM) [PMID 15546612]; ERCC2 (IntAct/CORUM) [PMID 8692841, 8692842, 9118947, 9852112, 14681455, 15220921 and 3 more]; ERCC3 (IntAct/CORUM) [PMID 8692842, 9118947, 9852112, 14681455, 15220921, 22572993 and 2 more]; ESR1 (CORUM) [PMID 12527756]; GTF2H1 (IntAct/CORUM) [PMID 8692842, 9118947, 9852112, 14681455, 15220921, 22572993 and 2 more]; GTF2H2 (IntAct/CORUM) [PMID 8692842, 9118947, 9852112, 14681455, 15220921, 22572993 and 2 more]; GTF2H3 (IntAct/CORUM) [PMID 8692842, 9118947, 9852112, 14681455, 15220921, 22572993 and 2 more]; GTF2H4 (IntAct/CORUM) [PMID 8692842, 9118947, 9852112, 14681455, 15220921, 22572993 and 2 more]; GTF2H5 (IntAct/CORUM) [PMID 8692842, 14681455, 15220921, 22572993, 27193682, 33211877]; HDAC2 (CORUM) [PMID 12527756]; INPP5K (CORUM) [PMID 15546612]; MAML1 (CORUM) [PMID 15546612]; MED1 (CORUM) [PMID 15546612]; MNAT1 (IntAct/CORUM) [PMID 8521818, 8692841, 8692842, 9118947, 9852112, 12527756 and 6 more]; MTA1 (CORUM) [PMID 12527756]; NOTCH1 (CORUM) [PMID 15546612]; POLR2A (CORUM) [PMID 15546612]; RBPJ (CORUM) [PMID 15546612]; SUPT16H (CORUM) [PMID 15546612]; SUPT6H (CORUM) [PMID 15546612].